CADPS
Homo sapiens, miEAA, miRTarBase mature

microRNAs (6):
- hsa-miR-335-3p
- hsa-miR-377-3p
- hsa-miR-4643
- hsa-miR-561-3p
- hsa-miR-8064
- hsa-miR-8485
